Compound: QX-314
Species: Homo sapiens
Database: Probes & Drugs

Targets (10):
- ALOX15 (arachidonate 15-lipoxygenase): biochemical pActivity 4.6
- BLM (BLM RecQ like helicase): biochemical pActivity 8.55
- CHRM1 (cholinergic receptor muscarinic 1): biochemical pActivity 4.85
- CYP1A2 (cytochrome P450 family 1 subfamily A member 2): biochemical pActivity 4.5
- KCNJ6 (potassium inwardly rectifying channel subfamily J member 6): antagonist
- LMNA (lamin A/C): biochemical pActivity 5.05
- MAPT (microtubule associated protein tau): biochemical pActivity 4.88
- SCN1A (sodium voltage-gated channel alpha subunit 1): biochemical pActivity 4.01
- SCN2A (sodium voltage-gated channel alpha subunit 2): biochemical pActivity 4.01
- SCN3A (sodium voltage-gated channel alpha subunit 3): biochemical pActivity 4.01
